Organism: Homo sapiens
Source: Harmonizome dataset NURSA Protein Complexes
Set type: protein complex
Association: protein-protein complex associations by identification of protein in complex recovered using IP-MS
Measurement: protein complex by immuno-precipitation followed by mass spectrometry

Genes (158):
RPL7A, RFC3, HSP90AB1, DDX46, ALYREF, GAPDH, TTF2, KPNB1, CTSD, PPFIA1, NDE1, PRDX4, DDX19A, RPS8, S100A9, DDX3X, HNRNPK, PLRG1, RBM25, TUBA3E, KARS1, PFKP, RPLP0, KIFC1, NAP1L4,
RFC4, PPP2CA, CALML3, SH3RF1, RACGAP1, CEP97, S100A7A, CAD, SPAG9, GTF3C5, S100A8, SREK1, MIDEAS, CALM3, PRDX1, S100P, LOC100131310, SEPTIN2, TUBB, JUP, PCBP1, N4BP2L2, PRDX2, DSP, DDB1,
PCBP2, IGFBP3, TARDBP, HSPA1B, EIF4A3, RIF1, EPRS1, DIDO1, EEF1G, H4C16, DYNC1I1, U2AF1, TUBA1B, HNRNPM, IPO7, RPS27A, NAGLU, TUBG2, H2BC10, PARP1, APC, SRP14, CCT6A, KCTD7, PPFIA4,
HSPA5, EEF1A2, EEF1E1, TPI1, DARS1, SFN, SEC16A, ANXA1, C4B, PPFIA3, HSP90AA1, H2AC8, RFC2, PSMD11, MARS1, IVL, HSPB1, ACTB, RARS1, OSBPL3, PPFIA2, UBR5, PPP2R1A, TUBGCP3, RPL7,
KLHDC10, ZBTB33, SP1, STRN, TUBB4B, MATR3, ZNF398, SMC2, HSPA14, DDX21, HCFC1, NUMA1, NAP1L1, DDX5, EIF4A1, HDAC1, ACTC1, PPP2R1B, KIF23, MAP10, YWHAZ, IDH3B, LARS1, DSG1, RIMOC1,
SERPINB3, HSPA1L, HNRNPU, IARS1, NSUN7, GTF2I, SEPTIN9, EEF1A1, LDHA, SQSTM1, TRIM28, HSPA6, XRCC6, MAGED2, FYCO1, HSPA8, TOP2A, ENO1, ANXA2, APEX2, TRPC4, CDC5L, DCD, USP7, TOP2B,
CCT4, RBM15, BAG2, PPP2R3B, CCP110, LMNA, AMER1, PYGL

Gene set: BL2444 (RPL7)
